response to fatty acid
Homo sapiens, Harmonizome dataset GO Biological Process Annotations 2023

Any process that results in a change in state or activity of a cell or an organism (in terms of movement, secretion, enzyme production, gene expression, etc.) as a result of a fatty acid stimulus. (Gene Ontology, GO_0070542)

Link: http://amigo.geneontology.org/amigo/term/GO_0070542
Set type: biological process
Association: gene-biological process associations from curated gene annotations
Measurement: association by literature curation

Genes (20):
- CD36 (CD36 molecule (CD36 blood group))
- FFAR1 (free fatty acid receptor 1)
- FFAR2 (free fatty acid receptor 2)
- FFAR3 (free fatty acid receptor 3)
- FOXO1 (forkhead box O1)
- FOXO3 (forkhead box O3)
- GLDC (glycine decarboxylase)
- ILDR1 (immunoglobulin like domain containing receptor 1)
- IRS1 (insulin receptor substrate 1)
- KCNK4 (potassium two pore domain channel subfamily K member 4)
- LCP1 (lymphocyte cytosolic protein 1)
- NR1H4 (nuclear receptor subfamily 1 group H member 4)
- OR51E2 (olfactory receptor family 51 subfamily E member 2)
- PDK3 (pyruvate dehydrogenase kinase 3)
- PDK4 (pyruvate dehydrogenase kinase 4)
- PID1 (phosphotyrosine interaction domain containing 1)
- PPP5C (protein phosphatase 5 catalytic subunit)
- SCD (stearoyl-CoA desaturase)
- SOX9 (SRY-box transcription factor 9)
- UCP1 (uncoupling protein 1)
